Organism: Homo sapiens
Source: Rat Genome Database disease ontology annotations
Evidence codes: EXP inferred from experiment; IAGP association of genotype and phenotype; ISS sequence or structural similarity

Genes annotated directly (1):
- THAP1 (THAP domain containing 1): EXP from CTD PMID:19182804; IAGP from ClinVar; IAGP from OMIM; 20 more

Disease: torsion dystonia 6
A generalized dystonia that is characterized by early-onset generalised dystonia typically involing the craniocervical region with spasmodic dysphonia that has material basis in autosomal dominant inheritance of heterozygous mutation in the THAP domain containing 1 gene (THAP1) on chromosome 8p11.
Identifier: DOID:0090039
Synonyms: DYT6; THAP1-RELATED DISORDER; Torsion dystonia adult onset mixed type
Parent terms: is a autosomal dominant disease; is a Dystonia Musculorum Deformans
